# Asymmetric crying face

Organism: Homo sapiens
Source: Human Phenotype Ontology gene annotations

Asymmetry observed in the face of a neonate or infant whose face appears symmetric at rest and asymmetric during crying as the mouth is pulled downward on one side while not moving on the other side.

Genes with this phenotype in their diseases (3):
- MAF (MAF bZIP transcription factor): Aymé-Gripp syndrome (ORPHA:1272, frequent)
- PIGN (phosphatidylinositol glycan anchor biosynthesis class N): Multiple congenital anomalies-hypotonia-seizures syndrome (ORPHA:280633, occasional)
- HIVEP2 (HIVEP zinc finger 2): intellectual developmental disorder, autosomal dominant 43 (OMIM:616977, 1/1)

Identifier: HP:0011333
Synonyms: Partial unilateral facial paresis
Parent terms: is a Facial asymmetry
